# mitochondrial proton-transporting ATP synthase complex assembly

Organism: Dictyostelium discoideum
Source: Gene Ontology annotations
Aspect: biological process
Evidence codes: IBA biological aspect of ancestor; IMP mutant phenotype

The aggregation, arrangement and bonding together of a proton-transporting ATP synthase in the mitochondrial inner membrane.

Genes annotated directly (1):
- aif (apoptosis inducing factor): involved in, IMP PMID:31991113

Genes annotated directly: involved in, IBA (5):
DDB_G0273597, atp12, DDB_G0270738, DDB_G0273147, DDB_G0280243

Identifier: GO:0033615
Parent terms: is a mitochondrial respiratory chain complex assembly; is a proton-transporting ATP synthase complex assembly
